# Niemann-Pick disease type A

Organism: Xenopus laevis
Source: Alliance of Genome Resources disease annotations
Evidence codes: IEA electronic annotation

A Niemann-Pick disease characterized by onset in infancy and involvement of neurological tissues that has material basis in an autosomal recessive mutation of the SMPD1 gene on chromosome 11p15.4.

Associated genes (1):
- smpd1.L (sphingomyelin phosphodiesterase 1 L homeolog): implicated via orthology, IEA based on SMPD1 (Hsa)

Identifier: DOID:0070111
Synonyms: acid sphingomyelinase deficiency, neurovisceral type; classical Niemann Pick disease; neuronal cholesterol lipidoses; neuronal cholesterol lipidosis; Niemann Pick's disease type A; Niemann Pick disease, acute neuronopathic form
Parent terms: is a Niemann-Pick disease
